Gene set: Lumbar Scoliosis
Species: Homo sapiens
Database: Harmonizome dataset DisGeNET Gene-Disease Associations
Link: https://www.disgenet.org/browser/0/1/0/C2748518
Set type: disease
Association: gene-disease associations curated from genetic association studies
Measurement: genetic association by data aggregation from genome-wide association and other genetic association studies

Genes (10):
- ATRX (ATRX chromatin remodeler)
- CD38 (CD38 molecule)
- ESR1 (estrogen receptor 1)
- FBN1 (fibrillin 1)
- IL6 (interleukin 6)
- LONP1 (lon peptidase 1, mitochondrial)
- NIN (ninein)
- PAPSS2 (3'-phosphoadenosine 5'-phosphosulfate synthase 2)
- PTPN11 (protein tyrosine phosphatase non-receptor type 11)
- TBC1D24 (TBC1 domain family member 24)
